Organism: Mus musculus
Source: miEAA, GO Annotations indirect mature

microRNAs (28):
mmu-let-7b-5p, mmu-miR-136-5p, mmu-miR-17-5p, mmu-miR-210-3p, mmu-miR-3065-5p, mmu-miR-31-5p, mmu-miR-335-3p, mmu-miR-340-5p, mmu-miR-34b-5p, mmu-miR-466d-5p, mmu-miR-466f, mmu-miR-466f-3p, mmu-miR-466h-5p, mmu-miR-466i-5p, mmu-miR-466j, mmu-miR-466k, mmu-miR-466l-5p, mmu-miR-466m-5p, mmu-miR-466n-5p, mmu-miR-466q, mmu-miR-467f, mmu-miR-544-5p, mmu-miR-6365, mmu-miR-669c-3p, mmu-miR-669m-5p,
mmu-miR-690, mmu-miR-7073-3p, mmu-miR-7b-5p

microRNA set: neurotransmitter receptor metabolic process (GO:0045213)
